Organism: Homo sapiens
Source: miEAA, NPInter mature

microRNAs (1):
hsa-miR-106a-3p

microRNA set: RP11-18H7.1
